Sweeney-Cox syndrome
Mus musculus, Alliance of Genome Resources disease annotations

A syndrome that is characterized by striking facial dysostosis, including hypertelorism, deficiencies of the eyelids and facial bones, cleft palate/velopharyngeal insufficiency, and low-set cupped ears and has material basis in heterozygous mutation in the TWIST1 gene on chromosome 7p21.

Identifier: DOID:0080538
Synonyms: SWCOS
Parent terms: is a autosomal dominant disease; is a syndrome; is a Craniofacial Abnormalities
Evidence codes: IEA electronic annotation

Associated genes (1):
- Twist1 (twist basic helix-loop-helix transcription factor 1): implicated via orthology, IEA based on TWIST1 (Hsa)
